Organism: Homo sapiens
Source: ChEA3 tissue library, lung
Content: genes co-expressed with the factor in samples of this tissue

Co-expressed genes (300):
ATG10, POLN, AC012454.4, MTND6P8, RP11-290O12.1, NPAP1, RP11-548H18.2, ASB18, CNDP1, RP11-44F14.1, DLEU1, ACSL6, COL9A1, CREB3L1, ZNF829, RP11-325K19.6, MED15P3, RP11-529O20.2, LLNLF-191E4.2, CFAP74, XXYAC-YR12DB5.1, RP11-12A20.7, PLA2G2C, GS1-466O4.5, RP11-461G12.2,
C2orf69P4, RAB9AP5, GID4, FAM90A21P, RP11-281H11.2, ARHGAP1, RP11-617O8.1, ZNF713, RP11-358N4.5, AC006366.3, IGLVI-42, RP1-60G11.1, RP11-863N1.4, HCG19P, IGKV3-34, USP9YP17, TSEN15P3, IGLVIV-66-1, PPP5D1P, RP11-736K12.1, RAB9AP2, RP11-485B17.12, RP11-108F14.1, RAB9AP1, RAB9AP3,
RP11-162D9.1, KRTAP19-2, AC018892.8, FXYD6P3, UBE2V1P10, RP11-111A24.1, RP11-109F19.1, HNRNPDLP3, MTND3P8, IGLVIV-53, RP11-25L5.2, SS18L2P2, IGLV3-31, RP1-202I21.3, AC103563.6, RP11-541G7.4, TRAPPC2P4, TRBV5-2, VWC2, IGKV3-25, HLA-DQB3, RP11-359P18.6, AP000457.2, RP11-468N14.4, CH17-223I5.10,
DLGAP5P1, ELOCP14, ELOCP7, RP11-586K12.5, FAM166AP9, IGHVIII-5-2, OR10U1P, RP11-373F14.1, RP11-401E14.3, MTND1P1, TRIAP1P1, HRK, RP11-809F4.4, RP11-543F8.3, FRG2GP, ELOCP13, RP11-567B20.1, RP11-118M12.1, OR7G15P, RP11-373F14.2, AC007192.4, RPS27P18, AC017019.1, PNPLA4P1, IGHVIII-67-3,
DEFA11P, AC009491.1, ZNF774, ELOCP5, CYP2C59P, IGKV2D-36, RP11-32B5.4, CTD-2526L21.2, VN1R65P, KRTAP19-10P, ELOCP4, IGLVVI-22-1, CTC-258N23.3, RP11-160K17.1, RP4-655C5.7, GNG5P5, ELOCP23, RPL35AP12, USP9YP11, BPY2DP, KRTAP9-10P, RP11-483E23.10, TSPY16P, RP13-238N7.2, RP11-1437A8.7,
RP11-23E10.7, RP11-25D10.1, AC010086.5, RP11-23B5.2, RP11-17E15.1, RP11-110F24.1, SAG, RP11-564H18.1, USP9YP22, TSPY21P, RP11-441G8.1, RP11-1O2.2, RP11-450H5.3, TRMT112P5, USP9YP24, RP5-1114G22.1, CH17-184J24.5, RP5-905H7.4, RP4-810F7.1, RP11-586K12.7, IGHD2OR15-2A, IGHD2OR15-2B, RP11-448N11.3, IGLVVII-41-1, AC005042.1,
AC006499.9, AC008622.1, AC008641.1, AC011380.1, AC012363.1, AC015818.6, AC016734.1, AC018902.1, AC022210.1, AC026449.1, AC055866.1, AC063956.1, AC063956.2, AC069499.1, AC073130.2, AC104581.1, AC105009.1, AL049872.1, AL135842.1, AL138751.1, AL158839.1, AL356135.1, AP001888.1, CH17-184J24.2, CH17-184J24.3,
CH17-184J24.4, CH17-220P3.1, CH17-220P3.2, CH17-220P3.3, CR759815.1, CR847794.1, GU182354.3, GU182354.5, GU182358.3, IGHD1-1, IGHD1-14, IGHD1-20, IGHD1-26, IGHD1-7, IGHD1OR15-1A, IGHD1OR15-1B, IGHD2-21, IGHD4-11, IGHD4-17, IGHD4-23, IGHD4-4, IGHD4OR15-4A, IGHD4OR15-4B, IGHD5-12, IGHD5-18,
IGHD5-24, IGHD5-5, IGHD5OR15-5A, IGHD5OR15-5B, IGHD6-13, IGHD6-19, IGHD6-25, IGHD6-6, IGHD7-27, IGHVIII-22-2, NMTRS-TGA3-1, RP1-66C13.2, RP11-1437A8.2, RP11-145M9.2, RP11-147B8.3, RP11-157B13.10, RP11-23E10.5, RP11-324E6.8, RP11-453N3.7, RP11-467N20.8, RP11-468N14.8, RP6-166C19.17, RP6-166C19.18, RP6-166C19.20, RP6-166C19.23,
TRBD1, TRDD1, TRDD2, TRDD3, TRIM60P10Y, WI2-1043J20.1, MTCO1P56, RP5-1014O16.9, RP11-483E23.12, RP11-536P16.11, RP11-1236K1.11, IGHVII-1-1, WI2-2221J1.1, RP11-1292F20.1, CTD-3216D2.4, RP11-529A4.16, RP1-66C13.1, AC097463.2, AZU1P1, RP11-395E19.5, RP1-37N7.7, RP4-562D20.2, RP13-526J3.1, RP11-733D4.2, TSPY18P,
TSPY19P, RP11-790L1.3, FAM90A22, CTD-2579N5.4, RP11-445P19.2, RP11-24P24.1, OR4X7P, IGHD3OR15-3A, IGHD3OR15-3B, FCF1P9, MTND3P3, RP11-338I24.1, RP11-296L20.1, RP11-716D19.1, MTCYBP6, IGHVIII-5-1, RP11-5C23.4, RP11-435I10.6, RP11-434D2.8, MTND4LP25, RP11-344N17.13, AL162426.1, TSPY25P, RP11-1299A16.1, ARMC10,
RP11-161P17.2, RP13-34L8.7, NANOGP3, AC126407.1, SLC25A1P2, USP9YP33, RP11-31A23.1, RP11-397K18.1, HMGB1P22, SNX3P1Y, AC127391.3, AC008834.2, KRTAP20-4, MTND1P19, SNRPGP7, CTD-2206N4.5, RP11-492L8.1, CHEK2P4, MTND3P19, BNIP3P31, RP11-700E23.3, RP11-213N20.1, GREB1, RP11-485B17.3, GARIN3P1

Transcription factor: SIM1 (SIM bHLH transcription factor 1)
